# exochorion

Organism: Drosophila melanogaster
Source: FlyBase phenotype annotations (phenotypic class, or the anatomical structure affected)

Outermost layer that envelops the oocyte and forms part of the eggshell. It faces the follicular cells and surrounds the endochorion. The exochorion is 300-500nm wide and appears to consist of two fibrous layers, oriented parallel to the oocyte surface.

Genes whose perturbation gives this phenotype (1):
- Femcoat (femcoat): Femcoat<RNAi.hs.cKa> PMID:11744369

Identifier: FBbt:00000041
Parent terms: is a chorionic layer
